amyloid-beta complex (GO:0106003)
Mus musculus, miEAA, GO Annotations indirect mature

microRNAs (10):
mmu-miR-148a-3p, mmu-miR-494-3p, mmu-miR-17-5p, mmu-miR-541-5p, mmu-miR-200b-3p, mmu-miR-15a-5p, mmu-miR-16-5p, mmu-miR-106a-5p, mmu-miR-20a-5p, mmu-miR-135a-5p
